BIOCARTA_IGF1R_PATHWAY
Homo sapiens, MSigDB C2, Enrichment Map gene sets

Genes (18):
ADCY1, BAD, GRB2, HRAS, IGF1R, IRS1, MAP2K1, MAPK1, MAPK3, PIK3CA, PIK3R1, PRKACG, PRKAR1A, PRKAR1B, RAF1, RPS6KA1, SHC1, SOS1
